# blood circulation

Organism: Homo sapiens
Source: miEAA, miRPathDB GO Biological process mature

microRNAs (17):
hsa-miR-1-3p, hsa-miR-125a-5p, hsa-miR-126-3p, hsa-miR-133b, hsa-miR-135a-5p, hsa-miR-145-5p, hsa-miR-196b-5p, hsa-miR-199a-5p, hsa-miR-21-5p, hsa-miR-29a-3p, hsa-miR-29b-3p, hsa-miR-335-5p, hsa-miR-3659, hsa-miR-422a, hsa-miR-490-5p, hsa-miR-6825-3p, hsa-miR-708-5p
